Organism: Homo sapiens
Source: Harmonizome dataset GO Biological Process Annotations 2025
Set type: biological process
Association: gene-biological process associations from curated gene annotations
Measurement: association by literature curation

Genes (14):
- ADRA2A (adrenoceptor alpha 2A)
- ADRA2B (adrenoceptor alpha 2B)
- ADRA2C (adrenoceptor alpha 2C)
- DYNAP (dynactin associated protein)
- FGF1 (fibroblast growth factor 1)
- GAS6 (growth arrest specific 6)
- IGF1 (insulin like growth factor 1)
- INS (insulin)
- ITGB1BP1 (integrin subunit beta 1 binding protein 1)
- MT3 (metallothionein 3)
- NRG1 (neuregulin 1)
- PDPK1 (3-phosphoinositide dependent protein kinase 1)
- PPIA (peptidylprolyl isomerase A)
- WNT5A (Wnt family member 5A)

Set: activation of protein kinase B activity
Any process that initiates the activity of the inactive enzyme protein kinase B. (Gene Ontology, GO_0032148)
Link: http://amigo.geneontology.org/amigo/term/GO:0032148
